Gene-disease associations from all sources, text mining included, DisGeNET
Organism: Homo sapiens

HYPOTHYROIDISM, CENTRAL, AND TESTICULAR ENLARGEMENT: IGSF1
HYPOTHYROIDISM, CONGENITAL, DUE TO THYROID DYSGENESIS: PAX8, PAX8-AS1
HYPOTHYROIDISM, CONGENITAL, NONGOITROUS, 5 (disorder): NKX2-5
HYPOTHYROIDISM, CONGENITAL, NONGOITROUS, 6: THRA
HYPOTHYROIDISM, GOITROUS: TPO, TG, PAX8, SLC26A7, DUOXA2
HYPOTONIA, ATAXIA, AND DELAYED DEVELOPMENT SYNDROME: EBF3
HYPOTONIA, ATAXIA, DEVELOPMENTAL DELAY, AND TOOTH ENAMEL DEFECT SYNDROME: CTBP1, CTBP1-AS
HYPOTONIA, INFANTILE, WITH PSYCHOMOTOR RETARDATION: CCDC174
HYPOTONIA, INFANTILE, WITH PSYCHOMOTOR RETARDATION AND CHARACTERISTIC FACIES 1: NALCN
HYPOTONIA, INFANTILE, WITH PSYCHOMOTOR RETARDATION AND CHARACTERISTIC FACIES 2: UNC80, NALCN
HYPOTONIA, INFANTILE, WITH PSYCHOMOTOR RETARDATION AND CHARACTERISTIC FACIES 3: TBCK
HYPOTRICHOSIS 1: APCDD1, GALNT3, GLUD1, IL6, MTG1
HYPOTRICHOSIS 11: SNRPE
HYPOTRICHOSIS 12: RPL21
HYPOTRICHOSIS 13: KRT71, LIPH
HYPOTRICHOSIS 14: LSS
HYPOTRICHOSIS 3: KRT74
HYPOTRICHOSIS 6: DSG4, DSG1-AS1, IGF1, ST11
HYPOTRICHOSIS, CONGENITAL, WITH JUVENILE MACULAR DYSTROPHY: CDH3
HYPOTRICHOSIS-LYMPHEDEMA-TELANGIECTASIA SYNDROME: SOX18
Habitual snoring: GLS2
Haemangioma of bone: EWSR1, NFATC1, ZFP36
Haematopoietic neoplasms (excl leukaemias and lymphomas): NPM1, RARS1
Haemophilia A with anti factor VIII: C4orf3
Haemophilus influenzae Type b Infection: UCK2, CMPK1
Haim-Monk Syndrome: CTSC
Hair Follicle Neoplasm: KRT19
Hair absent (finding): EDARADD
Hair follicle nevus: GJB2
Hair shafts flattened at irregular intervals and twisted through 180 degrees about their axes: BCS1L
Hair-nail ectodermal dysplasia: KRT85, KRT74
Halberd-shaped pelvis: TRPV4
Hallucination of Body Sensation: HOMER1
Hallucinations, Dissociative: HOMER1
Hallucinations, Elementary: HOMER1
Hallucinations, Formed, of People: HOMER1
Hallucinations, Gustatory: HOMER1
Hallucinations, Hypnagogic: HOMER1, HCRT, HLA-DQA1, REM1
Hallucinations, Hypnapompic: HOMER1, HCRT, REM1
Hallucinations, Internal Body Sensation: HOMER1
